positive regulation of coagulation
Danio rerio, Gene Ontology annotations

Any process that activates or increases the frequency, rate or extent of coagulation.

Identifier: GO:0050820
Synonyms: positive regulation of clotting; up regulation of coagulation; up-regulation of coagulation; upregulation of coagulation
Parent terms: is a regulation of coagulation; is a positive regulation of multicellular organismal process
Regulates: positively regulates coagulation
Child terms with annotated genes: positive regulation of blood coagulation (7)
Aspect: biological process
Evidence codes: IBA biological aspect of ancestor

Genes annotated directly (1):
- serpinf2a (serpin peptidase inhibitor, clade F (alpha-2 antiplasmin, pigment epithelium derived factor), member 2a): involved in, IBA

Further genes annotated to more specific terms (7):
- emilin2a (elastin microfibril interfacer 2a)
- emilin2b (elastin microfibril interfacer 2b)
- f2 (coagulation factor II, thrombin)
- f2r2.2 (coagulation fac2tor II thrombin receptor 2)
- fga (fibrinogen alpha chain)
- si:dkey-163m14.2 (si:dkey-163m14.2)
- si:dkey-163m14.6 (si:dkey-163m14.6)
